# polysaccharide binding

Organism: Schizosaccharomyces pombe
Source: Gene Ontology annotations
Aspect: molecular function
Evidence codes: IDA direct assay

Binding to a polysaccharide, a polymer of many (typically more than 10) monosaccharide residues linked glycosidically.

Genes annotated directly (1):
- eng1 (cell septum surface endo-1,3-beta-glucanase Eng1): enables, IDA PMID:18466295

Further genes annotated to more specific terms (2):
cbm1 gbs1

Identifier: GO:0030247
Parent terms: is a carbohydrate binding
Child terms with annotated genes: cellulose binding (1); mannan binding (1)
